Organism: Drosophila melanogaster
Source: FlyBase phenotype annotations (phenotypic class, or the anatomical structure affected)

Genes whose perturbation gives this phenotype (3):
- sr (stripe): sr<VJ54> PMID:8119132
- Svip (small VCP interacting protein): Svip<KO> PMID:33479240
- twi (twist): twi<v50> PMID:9450935; twi<RY50> (heat sensitive) PMID:9450935

Further genes annotated to more specific terms (6):
- Con (Connectin)
- lin-28 (lin-28)
- Fas3 (Fasciclin 3)
- bas (bang-sensitive)
- para (paralytic)
- fru (fruitless)

Phenotype: adult somatic muscle cell of abdomen
Any muscle cell (FBbt:00005074) that is part of some adult somatic muscle of abdomen (FBbt:00058966).
Identifier: FBbt:00003447
Synonyms: skeletal muscle cell of abdomen
Parent terms: is a adult somatic muscle cell; part of adult somatic muscle of abdomen
Child terms with annotated genes: muscle cell of abdominal 1 dorsal longitudinal muscle (2); abdominal dorsal muscle cell (1); abdominal ventral muscle cell (2); male abdominal muscle cell (2)
